Disease: Endotoxin-Induced Uveitis
Species: Mus musculus
Database: Rat Genome Database disease ontology annotations
Description: An anterior uveitis caused by lipopolysacharride. May be experimentally induced in animals by systemic injection of bacterial lipopolysacharride.
Identifier: DOID:9008609
Synonyms: EIU
Parent terms: is a Acute Anterior Uveitis
Evidence codes: IMP mutant phenotype; ISO sequence orthology

Genes annotated directly (5):
- Akr1b1 (aldo-keto reductase family 1 member B): treatment, ISO PMID:17898287
- Ccl2 (C-C motif chemokine ligand 2): treatment, ISO PMID:18087711
- Il1rn (interleukin 1 receptor antagonist): ISO PMID:7928184 | susceptibility, IMP PMID:22267332
- Serpinf1 (serine (or cysteine) peptidase inhibitor, clade F, member 1): ISO PMID:16368716
- Thbd (thrombomodulin): treatment, ISO PMID:22001200
